Organism: Homo sapiens
Source: Enrichr library Azimuth 2023
Set type: marker genes of a cell type
Resource: https://azimuth.hubmapconsortium.org/

Genes (9):
CORO1A HLA-DQB1 LSP1 HLA-DQA1 HLA-DMA CPNE3 WDFY4 CPVL C1orf54

Gene set: Lung V2 (HLCA)-ann Finest level-DC1
